alpha-1,6-mannosylglycoprotein 6-beta-N-acetylglucosaminyltransferase activity
Xenopus laevis, Gene Ontology annotations

Catalysis of the reaction: UDP-N-acetyl-D-glucosamine + N-acetyl-beta-D-glucosaminyl-1,2-alpha-D-mannosyl-1,3(6)-(N-acetyl-beta-D-glucosaminyl-1,2-alpha-D-mannosyl,1,6(3))-beta-D-mannosyl-1,4-N-acetyl-beta-D-glucosaminyl-R = UDP + N-acetyl-beta-D-glucosaminyl-1,2-(N-acetyl-beta-D-glucosaminyl-1,6)-1,2-alpha-D-mannosyl-1,3(6)-(N-acetyl-beta-D-glucosaminyl-1,2-alpha-D-mannosyl-1,6(3))-beta-D-mannosyl-1,4-N-acetyl-beta-D-glucosaminyl-R. Only branched mannose glycopeptides with non-reducing N-acetylglucosamine terminal residues act as acceptors.

Identifier: GO:0030144
Synonyms: alpha-1,3(6)-mannosylglycoprotein beta-1,6-N-acetylglucosaminyltransferase activity; alpha-1,6-mannosyl-glycoprotein 6-beta-N-acetylglucosaminyltransferase activity
Parent terms: is a acetylglucosaminyltransferase activity; is a catalytic activity, acting on a glycoprotein
Aspect: molecular function
Evidence codes: IEA electronic annotation

Genes annotated directly (2):
- mgat5b.L (alpha-1,6-mannosylglycoprotein 6-beta-N-acetylglucosaminyltransferase B L homeolog): enables, IEA
- mgat5.L (alpha-1,6-mannosylglycoprotein 6-beta-N-acetylglucosaminyltransferase L homeolog): enables, IEA
